abnormal iliofemoral ligament morphology
Mus musculus, Mouse Genome Informatics, Mammalian Phenotype annotations of single-gene genotypes

any structural anomaly of the strong triangular ligament that is attached by its apex to the anterior inferior spine of the ilium and acetabular margin and by its base to the intertrochanteric line of the femur; it stabilizes the hip joint and limits extension and lateral rotation of the hip

Identifier: MP:0030784
Synonyms: abnormal Bigelow ligament morphology; abnormal ligamentum iliofemorale morphology; abnormal Y-ligament morphology
Parent terms: is a abnormal ligament morphology; is a abnormal hip joint morphology

Genes whose perturbation gives this phenotype (1):
- Hoxc10 (homeobox C10): Hoxc10<tm1Emca>/Hoxc10<tm1Emca> PMID:19623272
